Organism: Mus musculus
Source: miEAA, GO Annotations indirect mature

microRNAs (19):
mmu-miR-465b-5p, mmu-miR-34b-5p, mmu-miR-465a-5p, mmu-miR-24-3p, mmu-miR-7b-5p, mmu-miR-3073a-5p, mmu-miR-882, mmu-miR-3473a, mmu-miR-433-3p, mmu-miR-124-3p, mmu-miR-465c-5p, mmu-miR-470-5p, mmu-miR-3059-5p, mmu-miR-324-3p, mmu-miR-686, mmu-miR-301b-3p, mmu-miR-149-5p, mmu-miR-185-5p, mmu-miR-541-5p

microRNA set: negative regulation of transferase activity (GO:0051348)
